Organism: Saccharomyces cerevisiae S288C
Source: Gene Ontology annotations
Aspect: biological process
Evidence codes: IMP mutant phenotype

Genes annotated directly (1):
- ATG12 (Atg12p): involved in, IMP PMID:24485455

GO term: protein lipidation involved in autophagosome assembly
The protein lipidation process by which phosphatidylethanolamine is conjugated to a protein of the ATG8 family, leading to membrane insertion of the protein as a step in autophagosome assembly.
Identifier: GO:0061739
Parent terms: is a C-terminal protein lipidation; part of autophagosome assembly
